# oxidative single-stranded RNA demethylation (GO:0035553)

Organism: Mus musculus
Source: miEAA, GO Annotations indirect mature

microRNAs (13):
- mmu-miR-17-5p
- mmu-miR-203-3p
- mmu-miR-298-5p
- mmu-miR-324-3p
- mmu-miR-329-3p
- mmu-miR-342-5p
- mmu-miR-362-3p
- mmu-miR-362-5p
- mmu-miR-466f-3p
- mmu-miR-466i-3p
- mmu-miR-467f
- mmu-miR-501-5p
- mmu-miR-713
